Organism: Xenopus laevis
Source: Xenbase phenotype annotations

Genes whose perturbation gives this phenotype (1):
- cfap53.L (cilia and flagella associated protein 53 L homeolog): morpholino injection PMID:26538025

Phenotype: abnormally localised cilium
An abnormally localised cilium.
Identifier: XPO:0127217
Synonyms: abnormal position of cilium
